# ring gland development

Organism: Drosophila melanogaster
Source: Gene Ontology annotations
Aspect: biological process
Evidence codes: IMP mutant phenotype

Progression of the ring gland over time, from its formation to a mature structure. The ring gland is a neuroendocrine organ found in higher Dipterans, which is composed of the prothoracic gland, the corpus allatum, and the corpora cardiacum. The ring gland is the site of production and release of ecdysteroids and juvenile hormones.

Genes annotated directly (5):
- so (sine oculis): involved in, IMP PMID:15385159
- tll (tailless): involved in, IMP PMID:15385159
- gl (glass): involved in, IMP PMID:15385159
- sog (short gastrulation): involved in, IMP PMID:15385159
- gt (giant): involved in, IMP PMID:15385159; IMP PMID:20816678

Identifier: GO:0035271
Parent terms: is a gland development; part of endocrine system development
